Organism: Candidozyma auris
Source: Gene Ontology annotations
Aspect: cellular component
Evidence codes: IEA electronic annotation

Genes annotated directly (3):
- CJI97_002484: located in, IEA
- CJI97_000811: located in, IEA
- CJI97_003552: located in, IEA

Further genes annotated to more specific terms (122):
- FKS1
- B9J08_000984
- B9J08_000130
- CJI97_000452
- B9J08_002876
- B9J08_001868
- B9J08_005202
- B9J08_003480
- B9J08_000071
- B9J08_004955
- B9J08_002720
- B9J08_002503
- B9J08_002743
- B9J08_001432
- CJI97_002773
- B9J08_004705
- RAS1 (Ras family GTPase RAS1)
- B9J08_003387
- CJI97_004035
- B9J08_001416
- CJI97_000812
- B9J08_002337
- B9J08_003969
- B9J08_005259
- B9J08_003034
- CJI97_001579
- B9J08_000492
- B9J08_000480
- CJI97_000623
- CJI97_003106
- CJI97_005053
- B9J08_003782
- B9J08_002206
- CDC25
- B9J08_000417
- B9J08_001348
- B9J08_003868
- CJI97_000492
- CJI97_003295
- B9J08_001311
- B9J08_003854
- HRR25 (serine/threonine protein kinase HRR25)
- CJI97_002797
- CJI97_005285
- B9J08_003828
- B9J08_004116
- B9J08_000269
- B9J08_000810
- B9J08_003424
- ACT1 (actin)
- B9J08_004339
- B9J08_000141
- B9J08_002467
- B9J08_004499
- B9J08_004653
- B9J08_003878
- B9J08_000549
- B9J08_003859
- B9J08_002203
- B9J08_000074
- B9J08_002064
- B9J08_002403
- B9J08_004757
- CJI97_002549
- B9J08_003856
- B9J08_005130
- B9J08_002223
- CJI97_004839
- B9J08_002322
- CJI97_001141
- B9J08_000067
- B9J08_005136
- B9J08_001230
- CJI97_000135
- CDC10 (septin CDC10)
- B9J08_000945
- B9J08_002414
- CJI97_003932
- B9J08_002323
- B9J08_004935
- B9J08_003081
- B9J08_001038
- B9J08_003359
- CJI97_003320
- CJI97_000317
- XOG1 (glucan 1,3-beta-glucosidase)
- B9J08_000801
- B9J08_004138
- B9J08_001463
- CJI97_005214
- B9J08_004936
- B9J08_002829
- B9J08_001177
- B9J08_000790
- B9J08_002109
- CJI97_000097
- B9J08_005213
- B9J08_002497
- B9J08_000970
- B9J08_001888
- CJI97_004953
- B9J08_000485
- B9J08_003245
- B9J08_002487
- B9J08_002838
- CJI97_005295
- B9J08_003220
- B9J08_000317
- B9J08_001636
- B9J08_004970
- B9J08_000452
- B9J08_000092
- CNA1
- B9J08_003069
- CJI97_004306
- B9J08_002608
- B9J08_000621
- CJI97_004054
- CJI97_000802
- B9J08_000946
- CJI97_003901
- B9J08_000354

GO term: cytoskeleton
A cellular structure that forms the internal framework of eukaryotic and prokaryotic cells. The cytoskeleton includes intermediate filaments, microfilaments, microtubules, the microtrabecular lattice, and other structures characterized by a polymeric filamentous nature and long-range order within the cell. The various elements of the cytoskeleton not only serve in the maintenance of cellular shape but also have roles in other cellular functions, including cellular movement, cell division, endocytosis, and movement of organelles.
Identifier: GO:0005856
Parent terms: is a intracellular membraneless organelle
Child terms with annotated genes: septin ring (5); actin cytoskeleton (48); microtubule cytoskeleton (81); cortical cytoskeleton (37); septin cytoskeleton (5); split septin rings (1); microtubule bundle (1); polymeric cytoskeletal fiber (19)
